# B cell, Bone marrow, B-Acute Lymphoblastic Leukemia

Organism: Mus musculus
Source: CellMarker 2.0
Tissue: Bone marrow
Condition: B-Acute Lymphoblastic Leukemia

Marker genes (7):
- Blk (Blk proto-oncogene, Src family tyrosine kinase): experiment (PMID 32470390)
- Blnk (B cell linker): experiment (PMID 32470390)
- Cd19 (CD19 antigen): experiment (PMID 32470390)
- Cd79a (CD79A antigen (immunoglobulin-associated alpha)): experiment (PMID 32470390)
- Ebf1 (early B cell factor 1): experiment (PMID 32470390)
- Pax5 (paired box 5): experiment (PMID 32470390)
- Vpreb3 (V-set pre-B cell surrogate light chain 3): experiment (PMID 32470390)

Cell Ontology: CL:0000236
Papers: Extensive Remodeling of the Immune Microenvironment in B-cell Acute Lymphoblastic Leukemia. Cancer cell 2020 (PMID 32470390)
